# nucleoplasm

Organism: Saccharomyces cerevisiae S288C
Source: Gene Ontology annotations
Aspect: cellular component
Evidence codes: IBA biological aspect of ancestor; IDA direct assay; IEA electronic annotation; TAS traceable author statement

That part of the nuclear content other than the chromosomes or the nucleolus.

Genes annotated directly (31):
- ARX1 (putative hydrolase): located in, IDA PMID:12374754; IDA PMID:16648468
- CTK1 (cyclin-dependent serine/threonine protein kinase CTK1): located in, IDA PMID:15520468
- CTK2 (Ctk2p): located in, IDA PMID:15520468
- CTK3 (Ctk3p): located in, IDA PMID:15520468
- IPI1 (Ipi1p): located in, IDA PMID:15528184
- IPI3 (chromatin-binding/pre-rRNA-processing protein IPI3): located in, IDA PMID:15528184
- LHP1 (tRNA maturation protein LHP1): located in, IDA PMID:11720288
- MLP1 (Mlp1p): located in, IDA PMID:10085285
- MLP2 (Mlp2p): located in, IDA PMID:10085285
- MRT4 (ribosome assembly factor MRT4): located in, IDA PMID:19797079
- NAF1 (RNA-binding snoRNP assembly protein): located in, IDA PMID:12242285; IDA PMID:12515383
- NOC2 (mRNA-binding ribosome synthesis protein NOC2): is active in, IBA | located in, IDA PMID:11371346
- NOC3 (Noc3p): located in, IDA PMID:11371346
- NOG2 (putative GTPase NOG2): located in, IDA PMID:11707418
- NOP19 (Nop19p): located in, IDA PMID:21941128
- OPI1 (transcriptional regulator OPI1): located in, IDA PMID:15455074
- PXR1 (telomerase inhibitor): located in, IDA PMID:12107183
- REA1 (AAA family ATPase midasin): located in, IDA PMID:15528184; IEA
- REB1 (DNA-binding protein REB1): located in, IDA PMID:20852627
- RIX1 (Rix1p): located in, IDA PMID:12374754; IDA PMID:15528184
- RNT1 (ribonuclease III): is active in, IBA | located in, IDA PMID:15090619
- RPB3 (DNA-directed RNA polymerase II core subunit RPB3): located in, IDA PMID:15520468
- RRP43 (exosome non-catalytic core subunit RRP43): located in, IDA PMID:9891085
- RRS1 (ribosome biogenesis protein RRS1): located in, IDA PMID:10688653
- RSA1 (Rsa1p): located in, IDA PMID:10567587
- SHQ1 (Hsp90 cochaperone SHQ1): is active in, IBA | located in, IDA PMID:12228251
- SPB4 (ATP-dependent RNA helicase SPB4): located in, IDA PMID:9769101
- STE12 (homeodomain family transcription factor STE12): located in, IDA PMID:20852627
- SUB1 (chromatin-binding transcription coactivator SUB1): part of, IDA PMID:25531541
- SUS1 (Sus1p): located in, IDA PMID:14718168; IEA
- UTP20 (Utp20p): located in, IDA PMID:17652137; TAS

Genes annotated directly: located in, TAS (104):
- BUD32 (serine/threonine protein kinase BUD32)
- RAD50 (MRX complex DNA-binding subunit)
- PUS7 (pseudouridine synthase PUS7)
- ORC5 (origin recognition complex subunit 5)
- MCM3 (MCM DNA helicase complex subunit MCM3)
- PCC1 (chromatin DNA-binding EKC/KEOPS complex subunit PCC1)
- UTP5 (Utp5p)
- DIP2 (snoRNA-binding rRNA-processing protein DIP2)
- ELP3 (Elongator subunit ELP3)
- RPC40 (DNA-directed RNA polymerase core subunit RPC40)
- ELP6 (Elongator subunit ELP6)
- RRP7 (Rrp7p)
- TRM82 (Trm82p)
- MCM2 (MCM DNA helicase complex subunit MCM2)
- EMG1 (18S rRNA pseudouridine methyltransferase)
- TAH11 (Tah11p)
- RPS14A (40S ribosomal protein uS11 RPS14A)
- RRP3 (RNA-dependent ATPase RRP3)
- TRM10 (tRNA (guanine(9)-N(1))-methyltransferase)
- RPC25 (DNA-directed RNA polymerase III subunit RPC25)
- ORC1 (origin recognition complex subunit 1)
- ORC2 (origin recognition complex subunit 2)
- RPC11 (DNA-directed RNA polymerase III core subunit RPC11)
- RCL1 (rRNA-processing endoribonuclease)
- UTP13 (U3 snoRNA-associated protein UTP13)
- UTP7 (Utp7p)
- TFC1 (transcription factor TFIIIC subunit TFC1)
- MCM4 (MCM DNA helicase complex subunit MCM4)
- UTP10 (snoRNA-binding rRNA-processing protein UTP10)
- UTP21 (rRNA-processing protein UTP21)
- RPC31 (DNA-directed RNA polymerase III subunit C31)
- TRM5 (tRNA (guanine) methyltransferase)
- SNU13 (RNA binding protein SNU13)
- UTP15 (snoRNA-binding rRNA-processing protein UTP15)
- SPO11 (DNA topoisomerase (ATP-hydrolyzing))
- TRM8 (tRNA (guanine46-N7)-methyltransferase)
- KRR1 (ribosome biosynthesis protein KRR1)
- NOP1 (rRNA methyltransferase NOP1)
- ROK1 (RNA-dependent ATPase ROK1)
- ORC6 (origin recognition complex subunit 6)
- SOF1 (rRNA-processing protein SOF1)
- SAS10 (rRNA-processing protein SAS10)
- ECM16 (ATP-dependent RNA helicase ECM16)
- IKI1 (Elongator subunit IKI1)
- TFC4 (transcription factor TFIIIC subunit TFC4)
- RPB5 (DNA-directed RNA polymerase core subunit RPB5)
- SPT15 (TATA-binding protein)
- GON7 (chromatin DNA-binding EKC/KEOPS complex subunit GON7)
- NOP14 (snoRNA-binding rRNA-processing protein NOP14)
- NOP2 (rRNA (cytosine-C5-)-methyltransferase NOP2)
- UTP22 (rRNA-processing protein UTP22)
- RRP5 (Rrp5p)
- PZF1 (Pzf1p)
- MRE11 (MRX complex nuclease subunit)
- DHR2 (RNA helicase)
- ELP2 (Elongator subunit ELP2)
- MCM6 (MCM DNA helicase complex subunit MCM6)
- RPS9A (40S ribosomal protein uS4 RPS9A)
- CGI121 (Cgi121p)
- RPS6A (40S ribosomal protein eS6 RPS6A)
- PWP2 (snoRNA-binding rRNA-processing protein PWP2)
- NOC4 (ribosome biosynthesis protein NOC4)
- UTP14 (Utp14p)
- MPP10 (rRNA-processing protein MPP10)
- RPS7A (40S ribosomal protein eS7 RPS7A)
- ORC3 (origin recognition complex subunit 3)
- UTP18 (Utp18p)
- NCL1 (tRNA (cytosine-C5-)-methyltransferase)
- NAN1 (Nan1p)
- UTP23 (rRNA-binding ribosome biosynthesis protein UTP23)
- BRF1 (transcription factor TFIIIB subunit BRF1)
- TFC3 (transcription factor TFIIIC subunit TFC3)
- RAT1 (ssRNA exonuclease RAT1)
- RPC19 (DNA-directed RNA polymerase core subunit RPC19)
- RPO26 (DNA-directed RNA polymerase core subunit RPO26)
- SAE2 (ssDNA endodeoxyribonuclease SAE2)
- NOP58 (RNA-processing protein NOP58)
- RRP9 (ribosomal RNA-processing protein RRP9)
- UTP25 (rRNA-binding ribosome biosynthesis protein UTP25)
- MCM7 (DNA replication licensing factor MCM7)
- RPO31 (DNA-directed RNA polymerase III core subunit RPO31)
- ELP4 (Elongator subunit ELP4)
- RPC17 (DNA-directed RNA polymerase III subunit RPC17)
- IMP3 (snoRNA-binding rRNA-processing protein IMP3)
- RPC82 (DNA-directed RNA polymerase III subunit C82)
- RPS2 (40S ribosomal protein uS5 RPS2)
- XRS2 (Xrs2p)
- RET1 (DNA-directed RNA polymerase III core subunit RET1)
- RPC10 (DNA-directed RNA polymerase core subunit RPC10)
- UTP4 (small subunit rRNA maturation protein UTP4)
- MCM5 (MCM DNA helicase complex subunit MCM5)
- KAE1 (tRNA N6-adenosine threonylcarbamoyltransferase)
- NOP56 (snoRNP complex protein NOP56)
- ORC4 (origin recognition complex subunit 4)
- UTP6 (snoRNA-binding rRNA-processing protein UTP6)
- PUS1 (pseudouridine synthase PUS1)
- BDP1 (transcription factor TFIIIB subunit BDP1)
- FCF1 (rRNA-processing protein FCF1)
- CDC6 (AAA family ATPase CDC6)
- UTP11 (rRNA-processing protein UTP11)
- RPB10 (DNA-directed RNA polymerase core subunit RPB10)
- RPC53 (DNA-directed RNA polymerase III subunit C53)
- RRP36 (rRNA-processing protein RRP36)
- IKI3 (Elongator subunit IKI3)

Genes annotated directly: located in, IEA (18):
RVB2, YTM1, CDC73, NOP53, PAF1, RTF1, TOP1, CTR9, RAD27, LEO1, DEP1, ERB1, SDS3, NOP7, NMD3, HRR25, TOA1, NAB3

Genes annotated directly: is active in, IBA (11):
BUB3 CMG1 MIY2 MIY3 NFI1 POA1 PSY2 RAD23 SIZ1 SRP40 YPK3

Genes annotated directly: located in, TAS; IEA (9):
- DBP8 (ATP-dependent RNA helicase DBP8)
- CKB2 (casein kinase 2 regulatory subunit CKB2)
- RPB8 (DNA-directed RNA polymerase core subunit RPB8)
- CKB1 (casein kinase 2 regulatory subunit CKB1)
- RPC34 (DNA-directed RNA polymerase III subunit C34)
- CKA2 (casein kinase 2 catalytic subunit CKA2)
- IMP4 (snoRNA-binding rRNA-processing protein IMP4)
- CKA1 (casein kinase 2 catalytic subunit CKA1)
- BMS1 (GTPase BMS1)

Complexes and other annotated entities (3):
- Thp1-Sac3 complex: located in, IDA PMID:12411502
- NOC2-NOC3 pre-ribosome maturation complex: located in, IDA PMID:11371346
- TREX-2 transcription-export complex: located in, IDA PMID:14718168

Further genes annotated to more specific terms (128):
ACT1 ARP10 ARP4 ARP6 ASH1 BDF1 BRE2 BUR2 CCL1 CCR4 CDC45 CPR1 CTI6 DOT6 DPB11 EAF3 ECM5 ELA1 ELC1 ELF1 FUN19 HAT2 HDA1 HDA2 HDA3
HOS1 HOS2 HOS4 HPR1 HST1 KIN28 MFT1 MSI1 MUD2 PHO23 POB3 POL1 POL12 PRI1 PRI2 PSF1 PSF2 PSF3 RAD3 RCO1 RFM1 RPB11 RPB2 RPB4 RPB7
RPB9 RPD3 RPO21 RVB1 RXT2 RXT3 SAP30 SAS5 SDC1 SET1 SET3 SET4 SHG1 SIF2 SIN3 SLD2 SLD3 SLD5 SLD7 SNT1 SNT2 SPN1 SPP1 SPT16 SPT4
SPT5 SPT6 SSL1 SSL2 STB1 STB2 STB6 SUM1 SWC3 SWC4 SWC5 SWC7 SWD1 SWD2 SWD3 SWR1 TAF1 TAF10 TAF11 TAF12 TAF13 TAF14 TAF2 TAF3 TAF4
TAF5 TAF6 TAF7 TAF8 TAF9 TFA1 TFA2 TFB1 TFB2 TFB3 TFB4 TFB5 TFB6 TFG1 TFG2 THO2 THP2 TOA2 TOD6 TOS4 UME1 UME6 VPS71 VPS72 WTM1
WTM2 YAF9 YOR338W

Identifier: GO:0005654
Parent terms: is a cellular anatomical structure; part of nuclear lumen
Child terms with annotated genes: histone deacetylase complex (57); nuclear pre-replicative complex (16); transcription elongation factor complex (22); nuclear body (1); DNA replication preinitiation complex (22); histone methyltransferase complex (8); nuclear DNA-directed RNA polymerase complex (57)
